# gga-miR-1686

Organism: Gallus gallus
Source: miRDB v6.0
Method: targets predicted by MirTarget, scored from 50 to 100; a score above 80 is most likely real

Predicted targets, score 80 to 90 (24):
STK25, ACAA1, TFCP2L1, C14orf180, TNFAIP8L3, MCTS1, ANP32E, CYP2C18L, NAXD, CLVS1, PCDH7, ANKLE2, GADL1, COL8A1, MFSD10, IFT46, KPNA3, BRE, PAX2, ZDHHC22, GSS, UPF1, BICD1, CREB3L1

Predicted targets, score 90 to 100 (4):
- CYP2C18 (cytochrome P450 family 2 subfamily C member 18)
- DSTN (destrin, actin depolymerizing factor)
- FGD3 (FYVE, RhoGEF and PH domain containing 3)
- IPO7 (importin 7)

Transcript models since retired from RefSeq, score 80 or more (12):
- XM_015286320
- XM_015286338
- XM_015300057
- XM_015292427
- XM_015279986
- XM_015286329
- XM_015286341
- XM_015286332
- XM_015286311
- XM_015286315
- XM_015282053
- XM_015293411
